cellobiose catabolic process
Gallus gallus, Gene Ontology annotations

The chemical reactions and pathways resulting in the breakdown of a cellobiose.

Identifier: GO:2000892
Synonyms: cellobiose catabolism
Parent terms: is a disaccharide catabolic process; is a cellobiose metabolic process
Aspect: biological process
Evidence codes: IBA biological aspect of ancestor; IEA electronic annotation

Genes annotated directly (1):
- LCT (lactase): involved in, IBA; IEA
